# ADAM15

Organism: Homo sapiens
Source: Harmonizome dataset Pathway Commons Protein-Protein Interactions
Set type: interacting protein
Association: protein-protein associations from low-throughput or high-throughput protein-protein interaction data
Measurement: association by data aggregation

ADAM metallopeptidase domain 15. The protein encoded by this gene is a member of the ADAM (a disintegrin and metalloproteinase) protein family. ADAM family members are type I transmembrane glycoproteins known to be involved in cell adhesion and proteolytic ectodomain processing of cytokines and adhesion molecules. This protein contains multiple functional domains including a zinc-binding metalloprotease domain, a disintegrin-like domain, as well as a EGF-like domain. Through its disintegrin-like domain, this protein specifically interacts with the integrin beta chain, beta 3. It also interacts with Src family protein-tyrosine kinases in a phosphorylation-dependent manner, suggesting that this protein may function in cell-cell adhesion as well as in cellular signaling. Multiple alternatively spliced transcript variants encoding distinct isoforms have been observed. [provided by RefSeq, Jul 2008] (NCBI Entrez Gene Database, 8751)

Genes (40):
- ITGAV (integrin subunit alpha V)
- ARHGEF6 (Rac/Cdc42 guanine nucleotide exchange factor 6)
- ARHGEF7 (Rho guanine nucleotide exchange factor 7)
- MAPK1 (mitogen-activated protein kinase 1)
- SNX9 (sorting nexin 9)
- ITGB3 (integrin subunit beta 3)
- NPHP1 (nephrocystin 1)
- MAD2L1 (mitotic arrest deficient 2 like 1)
- CDH1 (cadherin 1)
- SORBS2 (sorbin and SH3 domain containing 2)
- MAD2L2 (mitotic arrest deficient 2 like 2)
- YES1 (YES proto-oncogene 1, Src family tyrosine kinase)
- SNX30 (sorting nexin family member 30)
- GRB2 (growth factor receptor bound protein 2)
- LCK (LCK proto-oncogene, Src family tyrosine kinase)
- SH3RF1 (SH3 domain containing ring finger 1)
- ITGA5 (integrin subunit alpha 5)
- UBC (ubiquitin C)
- ABL1 (ABL proto-oncogene 1, non-receptor tyrosine kinase)
- ITGB1 (integrin subunit beta 1)
- SH3PXD2A (SH3 and PX domains 2A)
- SH3GL2 (SH3 domain containing GRB2 like 2, endophilin A1)
- PACSIN3 (protein kinase C and casein kinase substrate in neurons 3)
- FYN (FYN proto-oncogene, Src family tyrosine kinase)
- MAPK3 (mitogen-activated protein kinase 3)
- SRC (SRC proto-oncogene, non-receptor tyrosine kinase)
- PTK6 (protein tyrosine kinase 6)
- SH3RF3 (SH3 domain containing ring finger 3)
- SH3GLB1 (SH3 domain containing GRB2 like, endophilin B1)
- SNX33 (sorting nexin 33)
- LYN (LYN proto-oncogene, Src family tyrosine kinase)
- SORBS3 (sorbin and SH3 domain containing 3)
- TRIP13 (thyroid hormone receptor interactor 13)
- FBXO6 (F-box protein 6)
- SPAG5 (sperm associated antigen 5)
- SORBS1 (sorbin and SH3 domain containing 1)
- HCK (HCK proto-oncogene, Src family tyrosine kinase)
- ITGA9 (integrin subunit alpha 9)
- SH3D19 (SH3 domain containing 19)
- NCK1 (NCK adaptor protein 1)

Link: http://www.ncbi.nlm.nih.gov/gene/8751
